PPIL1
Homo sapiens, miEAA, miRTarBase mature

microRNAs (48):
- hsa-miR-103a-3p
- hsa-miR-107
- hsa-miR-1206
- hsa-miR-1277-5p
- hsa-miR-15a-5p
- hsa-miR-15b-5p
- hsa-miR-16-5p
- hsa-miR-190a-3p
- hsa-miR-195-5p
- hsa-miR-2052
- hsa-miR-2115-3p
- hsa-miR-218-2-3p
- hsa-miR-2278
- hsa-miR-29b-1-5p
- hsa-miR-3074-3p
- hsa-miR-3161
- hsa-miR-3166
- hsa-miR-3176
- hsa-miR-320a-3p
- hsa-miR-331-3p
- hsa-miR-361-5p
- hsa-miR-3976
- hsa-miR-424-5p
- hsa-miR-4310
- hsa-miR-4468
- hsa-miR-4668-5p
- hsa-miR-4688
- hsa-miR-4708-5p
- hsa-miR-497-5p
- hsa-miR-5011-5p
- hsa-miR-504-5p
- hsa-miR-511-3p
- hsa-miR-5584-5p
- hsa-miR-562
- hsa-miR-5689
- hsa-miR-584-5p
- hsa-miR-599
- hsa-miR-615-3p
- hsa-miR-6501-3p
- hsa-miR-6516-3p
- hsa-miR-6743-5p
- hsa-miR-6838-5p
- hsa-miR-6873-5p
- hsa-miR-7157-5p
- hsa-miR-758-5p
- hsa-miR-8055
- hsa-miR-92a-3p
- hsa-miR-92b-3p
